microRNA set: ubiquitin activating enzyme activity (GO:0004839)
Species: Mus musculus
Database: miEAA, GO Annotations indirect mature

microRNAs (17):
mmu-miR-1251-5p, mmu-miR-136-5p, mmu-miR-144-3p, mmu-miR-15a-5p, mmu-miR-25-3p, mmu-miR-3058-5p, mmu-miR-32-5p, mmu-miR-340-3p, mmu-miR-3473c, mmu-miR-363-3p, mmu-miR-367-3p, mmu-miR-5121, mmu-miR-592-5p, mmu-miR-599, mmu-miR-669d-5p, mmu-miR-92a-3p, mmu-miR-92b-3p
